# PTRH2

Organism: Homo sapiens
Source: miEAA, miRTarBase mature

microRNAs (38):
hsa-miR-485-5p hsa-miR-383-3p hsa-miR-6513-5p hsa-miR-4649-3p hsa-miR-887-5p hsa-miR-7977 hsa-miR-6799-5p hsa-miR-665 hsa-miR-4478 hsa-miR-6883-5p hsa-miR-30c-1-3p hsa-miR-940 hsa-miR-193b-3p hsa-miR-1273h-5p hsa-miR-7160-5p hsa-miR-484 hsa-miR-7106-5p hsa-miR-6785-5p hsa-miR-6808-5p hsa-miR-3937 hsa-miR-30b-3p hsa-miR-6780a-5p hsa-miR-3689b-3p hsa-miR-6893-5p hsa-miR-1827
hsa-miR-450a-1-3p hsa-miR-3122 hsa-miR-149-3p hsa-miR-6788-5p hsa-miR-6884-5p hsa-miR-26b-5p hsa-miR-3929 hsa-miR-3689a-3p hsa-miR-3689c hsa-miR-4728-5p hsa-miR-3913-5p hsa-miR-6779-5p hsa-miR-30c-2-3p
